osteoblast differentiation (GO:0001649)
Rattus norvegicus, miEAA, GO Annotations indirect mature

microRNAs (15):
- rno-miR-29b-3p
- rno-miR-203a-3p
- rno-miR-24-3p
- rno-miR-350
- rno-miR-125b-5p
- rno-miR-206-3p
- rno-miR-1-3p
- rno-miR-146a-5p
- rno-miR-494-3p
- rno-miR-150-5p
- rno-miR-99a-5p
- rno-miR-320-3p
- rno-miR-200a-3p
- rno-miR-503-5p
- rno-miR-29a-3p
